# autosomal dominant nonsyndromic deafness 91

Organism: Homo sapiens
Source: Rat Genome Database disease ontology annotations
Evidence codes: IAGP association of genotype and phenotype

An autosomal dominant nonsyndromic deafness characterized by bilateral sensorineural hearing loss without vestibular involvement, onset ranging from the first to the fifth decades of life, and severity from mild to severe, that has material basis in heterozygous mutation in the ESPN gene on chromosome 1p36.

Genes annotated directly (1):
- ESPN (espin): IAGP from OMIM

Identifier: DOID:9009448
Synonyms: DEAFNESS, AUTOSOMAL DOMINANT 91; DFNA91
Parent terms: is a autosomal dominant nonsyndromic deafness
